Organism: Rattus norvegicus
Source: Gene Ontology annotations
Aspect: biological process
Evidence codes: IEA electronic annotation; IEP expression pattern; ISO sequence orthology

Genes annotated directly (1):
- Rad51 (RAD51 recombinase): involved in, IEP PMID:25142975

Genes annotated directly: acts upstream of or within, ISO (4):
Cks2, Espl1, Msh5, Psmd13

Genes annotated directly: involved in, ISO (4):
Pnma5 Birc5 Zcwpw1 Gsk3b

Genes annotated directly: involved in, IEA (4):
Atm Brca2 M1ap Msh4

Further genes annotated to more specific terms (133):
Cpeb1, Mlh1, Bend2, Fmn2, Stag3, Slc25a31, Brip1, Meikin, Mus81, Morc2b, Dctn5, Rad21l1, Mael, Rad50, Spdya, Actr1a, Mcmdc2, Syce2, Hsf2bp, Terb2, Cenpx, Uchl3, Ccnb2, Ankrd31, Syce3,
Pttg1, Terb1, Tdrd9, Capza1, Mybl1, Mre11, Brme1, Trip13, Ehmt2, Mei4, Hfm1, Hormad1, Foxj3, Ccnb1ip1, Sgo2, Ankle1, Cenpe, Wapl, Iho1, Meioc, Majin, Skp1, Dctn2, Sycp3, Dctn4,
Tex12, Ccne1, Fbxo5, Slx4, Capzb, Fbxo47, Aurka, Syce1l, Ubr2, Zscan21, Prdm9, Hormad2, Ndc1, Mei1, Btbd18, Fignl1, Meiob, Rad51c, Syde1, Rpl10l, Sgo1, Top2a, Dctn3, Tex19.1, Sun1,
Rmi1, Psmc3ip, Tex15, Dnmt3l, Mov10l1, Ercc4, Dmc1, Terf1, Ndc80, Top2b, Spidr, Ago4, Actb, Ccne2, Plk1, Fancm, Swsap1, Sirt7, Mlh3, Ubb, C14h1orf146, Cdc25b, Six6os1, Brdt, Top6bl,
Ube2b, Spata22, Dctn6, Kash5, Mnd1, Actr10, Rnf212, Slc2a8, Sycp1, Ddx4, Chtf18, Dmrtc2, Spo11, Tex11, Dctn1, Fancd2, Siah1, Shoc1, Cep63, Foxj2, Firrm, Ing2, Rnf212b, Syce1, Ercc4l1,
Eme1, Hspa2, Haspin, Zwint, Eme2, Bag6, Rec8, Zswim7

GO term: meiosis I
The first meiotic nuclear division in which homologous chromosomes are paired and segregated from each other, producing two haploid daughter nuclei.
Identifier: GO:0007127
Synonyms: meiosis I nuclear division
Parent terms: is a meiosis I cell cycle process; is a meiotic nuclear division
Child terms with annotated genes: reciprocal meiotic recombination (60); male meiosis I (30); female meiosis I (14); dynein-driven meiotic oscillatory nuclear movement (11); homologous chromosome segregation (78)
